# LATS2 (large tumor suppressor kinase 2)

Organism: Homo sapiens
Source: KEA3, The Kinase Library library
Content: substrates predicted from peptide-array kinase motifs

Predicted substrates (728):
AASDHPPT, ABLIM3, ABTB3, ADAM15, ADAM22, ADCY5, ADCYAP1R1, ADD3, AFAP1, AFAP1L1, AFDN, AFF4, AGL, AHNAK, AKAP12, AKAP13, ALKBH5, AMOT, AMOTL1, AMOTL2, ANAPC1, ANKS1A, ANO6, AP3B1, APBB2,
APTX, AQP8, ARFGAP1, ARFGEF1, ARHGAP11A, ARHGAP15, ARHGAP21, ARHGAP22, ARHGAP23, ARHGAP25, ARHGAP32, ARHGAP39, ARHGEF11, ARHGEF12, ARHGEF17, ARHGEF28, ARHGEF5, ARVCF, ASAP1, ASAP2, ASPM, ATF7IP, ATG16L2, ATG4D, ATOSB,
ATP10D, ATP2B1, ATRX, AVL9, BABAM1, BAG3, BAHD1, BAZ2A, BBX, BCAS3, BCL7A, BCLAF1, BCLAF3, BCOR, BEGAIN, BIRC6, BIVM, BLM, BMP2K, BOD1L1, BPTF, BRAF, BRD1, BRD4, BRD7,
BRD8, BSN, BTG3, BUB1B, BUD13, CA3, CAAP1, CALD1, CAMSAP1, CAMSAP2, CARMIL1, CASKIN2, CASR, CBARP, CBX5, CCDC61, CCDC80, CCDC88A, CCDC88C, CCM2, CCNF, CCNT1, CCNYL1, CCR7, CCSAP,
CD163L1, CD6, CDC25A, CDC25B, CDC42EP4, CDC5L, CDCA2, CDK11B, CDK12, CDK13, CDKL5, CDKN1A, CECR2, CENPA, CENPF, CEP170, CEP170B, CEP295, CEP97, CGNL1, CHD1, CHD2, CHD4, CHD6, CHD8,
CHERP, CHGB, CHORDC1, CIC, CIT, CLEC16A, CLK1, CLK2, CLK4, CLMN, CNKSR1, CNOT12, CNOT3, CP, CPSF7, CRACD, CREBZF, CRYBG1, CSNK1G1, CSPP1, CTCF, CTDP1, CTDSPL2, CTF1, CTNNAL1,
CTNNB1, CTR9, CUL7, CUX1, CWC22, CWF19L2, DCBLD1, DCLK2, DENND2C, DENND4A, DHX34, DHX38, DIDO1, DISP2, DIXDC1, DLC1, DLG5, DLGAP5, DMWD, DNAJB14, DNAJC21, DNMT1, DOCK1, DOCK10, DOCK7,
DOT1L, DRD4, DSP, DST, DUOX1, DVL3, DYRK1A, E2F8, EDC3, EEIG1, EEIG2, EEPD1, EHBP1, EHBP1L1, EIF4B, EIF4ENIF1, EIF5B, EMG1, EPB41L4A, EPC1, ERBIN, ERC1, EXOC3L2, F2RL1, FAAP100,
FAM117A, FAM117B, FAM53A, FAM53C, FANCA, FBP1, FBXO41, FBXW11, FGA, FGD6, FHIP1B, FILIP1, FIP1L1, FKBP15, FOXO1, FOXO3, FOXO4, FRMD4A, FRMD4B, FRS2, FTSJ3, FUS, GABRB3, GARRE1, GAS2L1,
GAS7, GCFC2, GEM, GGCT, GIT2, GLCCI1, GLI1, GOLGA5, GPATCH8, GPBP1, GPBP1L1, GPRIN1, GPSM1, GRIN1, GRIN2B, GRK7, GSDMD, GSK3A, GTF2F1, HDAC4, HECW2, HEXIM1, HIVEP1, HIVEP2, HIVEP3,
HMGXB4, HNRNPL, HNRNPUL2, HOMER3, HRC, HSD17B11, HSPA4L, HTT, HUWE1, ICAM3, IGF2BP3, IKZF4, IL1RAP, ILDR1, INCENP, INF2, INO80, IQGAP2, IRAG2, IRF3, IRS1, IRS2, IRX2, IRX5, ITIH2,
ITPKB, ITPRID2, IWS1, JAG1, JCAD, JPH3, JRK, KANK1, KANK3, KANSL1, KAT5, KAT6A, KAT7, KATNIP, KCTD3, KDM3A, KDM3B, KDM6A, KHDRBS1, KIAA1671, KIF14, KIF1C, KIF20B, KIF23, KIFC1,
KLHDC7B, KMT2D, KRCC1, KRT19, LAP3, LARP1B, LARP7, LATS1, LATS2, LIMA1, LIMCH1, LIMD1, LIPE, LMNA, LMO7, LMOD1, LRP4, LRRC41, LSM11, LSR, LTBP1, LURAP1, LYSMD4, LYST, MACF1,
MACIR, MAGEA1, MAP3K1, MAP3K5, MAP3K7, MAP3K9, MAP4K1, MAPT, MARK1, MARK2, MAST1, MAST2, MAST3, MAST4, MATR3, MAZ, MCF2L, MCM3, MCOLN2, MDM2, MDN1, METAP2, METTL3, MICAL1, MICAL3,
MIDEAS, MIEF1, MIER1, MIIP, MKI67, MLLT3, MLPH, MLXIPL, MPIG6B, MPRIP, MSL2, MTMR12, MTMR7, MUC16, MVD, MYBBP1A, MYBL1, MYCBP2, MYH14, MYH7, MYO15B, MYO1F, MYO5A, MYO5B, MYO9B,
MYPN, MYPOP, NADK, NAV3, NBN, NBR1, NCAPH2, NCBP1, NCOA1, NCOA5, NCOR1, NCOR2, NDUFV3, NEB, NELFA, NEO1, NES, NFATC3, NFIC, NFIX, NFX1, NGEF, NHSL1, NIN, NIPBL,
NKD2, NSRP1, NUCKS1, NUDC, NUMB, NUMBL, NUP98, NUSAP1, ORAI1, OSBP, OSBPL10, PAG1, PAK3, PAK4, PALLD, PALM2AKAP2, PAPOLG, PARD3, PATZ1, PAXBP1, PCF11, PCGF6, PCIF1, PCLO, PCNX1,
PCNX3, PDE1B, PDE3B, PDLIM2, PDS5A, PDZD8, PENK, PEX1, PFKL, PFKP, PHC3, PHF14, PHF2, PHF20, PHF3, PHIP, PHLDB2, PI4K2A, PI4KA, PI4KB, PIANP, PIK3R4, PIP5K1C, PITPNC1, PKP1,
PKP4, PLCB3, PLEC, PLEKHA5, PLEKHA7, PLEKHM1, PLEKHM3, PLEKHO2, PNISR, PNPO, POGZ, POLR3C, POM121, POM121C, PPFIA2, PPHLN1, PPP1R14A, PPP1R26, PPP2R1A, PPP6R1, PREX1, PRICKLE2, PRKAG3, PRKAR1B, PRKDC,
PRP4K, PRPF38B, PRPF40A, PRR36, PSIP1, PTDSS1, PTPN23, PXN, PYGO2, R3HDM1, RAB11FIP1, RAB11FIP2, RAB11FIP5, RAB3GAP1, RAB3IL1, RAB3IP, RAB40C, RAF1, RALGAPA2, RALGAPB, RALGPS2, RANBP2, RAP1GAP, RAPH1, RARA,
RARG, RASGRP2, RB1, RBAK, RBBP6, RBBP8, RBM15B, RBM23, RBM34, RBM6, RBMX, RBMX2, RBMXL1, RC3H2, RECQL4, RELCH, REPS1, REPS2, RET, RETREG3, REV3L, RFX5, RGL2, RGS18, RIMS2,
RIPK1, RMDN3, RNF111, RNF169, RNF180, RNFT2, RP2, RPAP3, RPL13, RPL13A, RPL24, RPP30, RPRD2, RRAD, RRN3, RSF1, RTEL1, RTKN, RTN4, RUNX1T1, RXYLT1, SAMD4A, SAMD4B, SAMD9, SAMSN1,
SAP30, SAP30L, SART1, SASH1, SASH3, SBNO1, SCAF1, SCML4, SCN1A, SENP3, SERPINB1, SERPINB9, SFPQ, SGK3, SGO2, SGTB, SH2D3C, SH3RF1, SH3RF3, SHANK1, SHC3, SHROOM1, SHROOM2, SHROOM3, SIK2,
SIPA1L1, SKP2, SLC2A10, SLC4A4, SLC7A2, SLC9A7, SLF2, SMTNL2, SNIP1, SNRK, SNRPA, SNTA1, SNTB2, SORBS2, SOX13, SP100, SPAST, SPIN1, SPIRE1, SPN, SRCIN1, SRGAP2, SRRM1, SRRM2, SRSF10,
SRSF3, SRSF4, SRSF6, STAG3, STAT2, STIM1, STXBP5, SUFU, SUPT6H, SVIL, SYDE1, SYN1, SYNE2, SYNRG, SYTL5, SZT2, TACC2, TARS1, TASOR, TATDN2, TBC1D15, TBC1D2B, TBC1D30, TCF20, TCOF1,
TCP11L1, TDRD3, TEX2, TFAP2A, TFB1M, TGFB1I1, THEMIS2, THOC5, TIAM1, TJP2, TMEM131, TMEM200A, TMEM237, TMPO, TNFAIP3, TNNI3, TNRC6B, TNS3, TOP2A, TOP2B, TOP3A, TP53RK, TRA2A, TRA2B, TRAF6,
TRAF7, TRIM32, TRIM33, TRIP12, TRPC6, TSSC4, TTC39A, TTC4, TTN, TUT1, UBE2E3, UBE2O, UBR5, UHRF1, ULK1, UNC5B, UPF3A, URI1, USB1, USP20, USP34, USP6NL, UTP18, UVRAG, UVSSA,
VAMP8, VCPIP1, VGLL4, VPS13C, VPS9D1, VSIR, WAC, WASHC2A, WASHC2C, WBP1L, WDHD1, WDR13, WDR33, WDR43, WIPF1, WNK1, WNK3, WWC3, WWTR1, XPC, XPO1, YAP1, ZBTB11, ZBTB41, ZBTB44,
ZBTB48, ZC3H13, ZC3H18, ZC3HAV1, ZFC3H1, ZFP36L1, ZFP36L2, ZFYVE9, ZGPAT, ZNF146, ZNF148, ZNF225, ZNF267, ZNF281, ZNF318, ZNF397, ZNF444, ZNF516, ZNF622, ZNF687, ZNF740, ZNF77, ZNF777, ZNF787, ZNF845,
ZNF846, ZRSR2, ZSCAN5B
